# G-protein coupled olfactory receptor activity (GO:0038022)

Organism: Caenorhabditis elegans
Source: WormEnrichr library GO Molecular Function AutoRIF Predicted zscore
Set type: genes predicted for the term from their co-expression with genes already linked to it

Genes (200):
nlp-13 F19C6.3 ncs-2 twk-2 sta-1 flp-6 nca-2 R02F11.2 mod-1 amt-3 nrsn-1 mfsd-6 daf-37 qui-1 snet-1 grk-2 nssp-61 unc-25 dmsr-3 pde-1 nlp-14 srsy-2 aexr-3 pde-4 Y9C2UA.1
cpna-4 cdka-1 flp-11 T09B9.3 M04D8.7 M03C11.1 pll-1 gar-2 F32B5.7 egl-10 pdf-2 cal-4 nssp-70 prhg-1 tkr-2 T13A10.2 npr-7 F20A1.4 cab-1 kcnl-3 nsf-1 T28D6.5 glt-4 npr-43 nep-11
lgc-46 ZC581.9 flp-12 seb-3 nlp-18 ZK721.3 flp-14 unc-2 flp-18 nhr-138 R10F2.5 nhr-157 T12A7.2 kvs-3 VM106R.1 dgk-5 pdfr-1 gbb-1 frpr-9 ncx-4 dmsr-5 marc-5 gbb-2 unc-18 npr-16
flp-9 glc-3 F54G2.1 drn-1 rbf-1 gpa-7 eat-4 ckr-1 mgl-3 C03H5.6 flp-13 nhr-6 pghm-1 H10E21.5 pde-3 tbc-8 F21D12.3 D1005.6 F49E12.7 daf-5 dgk-1 F58H1.7 dct-15 glb-24 T11F9.1
W05F2.7 shl-1 flp-1 flp-3 C35E7.6 dmsr-8 npr-18 npr-2 F10E7.9 C03B1.6 gpa-3 cha-1 fbxa-222 mgl-2 slo-2 F54C9.7 lgc-58 rab-3 F15A4.5 flp-7 jnk-1 DH11.5 glb-25 frpr-5 xbx-5
T07F12.4 atln-2 zig-5 olrn-1 unc-79 dop-1 lgc-30 rimb-1 nlp-3 apt-9 dop-5 egl-21 ssr-2 cwp-5 dop-2 dkf-2 irk-3 trk-1 crf-1 twk-7 dmsr-6 irld-2 npr-10 ilcr-1 nlp-8
pdf-1 abts-3 glb-2 exp-2 npr-3 gpcp-1 trp-2 ida-1 lite-1 gcy-15 K09E9.4 kcnl-2 unc-104 K11H12.9 R02D5.6 frpr-19 lgc-50 egl-3 lgc-56 ubc-21 nrx-1 tpra-1 fbxa-152 kcc-2 T04C9.1
clh-2 acy-2 tsp-6 sul-2 ceh-24 ubc-17 unc-9 srx-45 ckr-2 cho-1 ptl-1 F46B6.9 dmsr-1 gar-1 frpr-18 unc-7 kcnl-1 aat-5 tom-1 tyra-3 cpx-2 sbt-1 klu-2 dgk-3 glr-3
